Organism: Macaca mulatta
Source: Gene Ontology annotations
Aspect: biological process
Evidence codes: IEA electronic annotation

Genes annotated directly (3):
- AGT (angiotensinogen): involved in, IEA
- AGTR1 (angiotensin II receptor type 1): involved in, IEA
- SERPINF2 (serpin family F member 2): involved in, IEA

GO term: maintenance of blood vessel diameter homeostasis by renin-angiotensin
The process in which the diameter of a blood vessel is changed due to activity of the renin-angiotensin system.
Identifier: GO:0002034
Synonyms: regulation of blood vessel diameter by renin-angiotensin
Parent terms: is a regulation of systemic arterial blood pressure by renin-angiotensin; is a blood vessel diameter maintenance
